Gene set: regulation of stem cell differentiation (GO:2000736)
Species: Drosophila melanogaster
Database: FlyEnrichr library GO Biological Process GeneRIF
Set type: genes linked to the term through PubMed papers that mention both

Genes (10):
hh fkh tra Piezo Jarid2 gl BigH1 bam CG12744 chinmo
